Organism: Homo sapiens
Source: Harmonizome dataset CTD Gene-Disease Associations
Set type: disease
Association: gene-disease associations by manual literature curation
Measurement: association by literature curation

Genes (46):
- ABCB1 (ATP binding cassette subfamily B member 1)
- VEGFA (vascular endothelial growth factor A)
- TNF (tumor necrosis factor)
- IFNG (interferon gamma)
- TNNI3 (troponin I3, cardiac type)
- AKT1 (AKT serine/threonine kinase 1)
- CYP3A4 (cytochrome P450 family 3 subfamily A member 4)
- NRP1 (neuropilin 1)
- IL6 (interleukin 6)
- EGR1 (early growth response 1)
- MAPT (microtubule associated protein tau)
- EDN1 (endothelin 1)
- EPOR (erythropoietin receptor)
- IL4 (interleukin 4)
- PLAT (plasminogen activator, tissue type)
- CAT (catalase)
- BCL2L1 (BCL2 like 1)
- BAX (BCL2 associated X, apoptosis regulator)
- GSTP1 (glutathione S-transferase pi 1)
- RGS4 (regulator of G protein signaling 4)
- ABCG2 (ATP binding cassette subfamily G member 2 (JR blood group))
- CASP3 (caspase 3)
- CXCL10 (C-X-C motif chemokine ligand 10)
- GDNF (glial cell derived neurotrophic factor)
- PPP1R1B (protein phosphatase 1 regulatory inhibitor subunit 1B)
- MMP9 (matrix metallopeptidase 9)
- CCNA2 (cyclin A2)
- BCL2 (BCL2 apoptosis regulator)
- PER2 (period circadian regulator 2)
- UCHL1 (ubiquitin C-terminal hydrolase L1)
- TGFB1 (transforming growth factor beta 1)
- BDNF (brain derived neurotrophic factor)
- IL1B (interleukin 1 beta)
- GPX1 (glutathione peroxidase 1)
- JUN (Jun proto-oncogene, AP-1 transcription factor subunit)
- CTNNB1 (catenin beta 1)
- SOD2 (superoxide dismutase 2)
- MBP (myelin basic protein)
- PARP1 (poly(ADP-ribose) polymerase 1)
- FDFT1 (farnesyl-diphosphate farnesyltransferase 1)
- CYP2C8 (cytochrome P450 family 2 subfamily C member 8)
- NETO2 (neuropilin and tolloid like 2)
- BNIP3 (BCL2 interacting protein 3)
- PLA2G4A (phospholipase A2 group IVA)
- CD40 (CD40 molecule)
- RGS2 (regulator of G protein signaling 2)

Set: Mononeuropathies
Link: http://ctdbase.org/detail.go?type=disease&acc=MESH:D020422
